PD229622
Homo sapiens, Probes & Drugs

Targets (6):
- CYP1A2 (cytochrome P450 family 1 subfamily A member 2): biochemical pActivity 4.9
- CYP2C19 (cytochrome P450 family 2 subfamily C member 19): biochemical pActivity 5.35
- CYP2C9 (cytochrome P450 family 2 subfamily C member 9): biochemical pActivity 5.3
- CYP2D6 (cytochrome P450 family 2 subfamily D member 6 (gene/pseudogene)): biochemical pActivity 4.75
- CYP3A4 (cytochrome P450 family 3 subfamily A member 4): biochemical pActivity 4.95
- TSHR (thyroid stimulating hormone receptor): biochemical pActivity 5.5
